Phenotype: Apraxia
Species: Homo sapiens
Database: Human Phenotype Ontology gene annotations
Description: A defect in the understanding of complex motor commands and in the execution of certain learned movements, i.e., deficits in the cognitive components of learned movements.
Identifier: HP:0002186
Parent terms: is a Abnormal central motor function
Child terms with annotated genes: Oculomotor apraxia (128); Eyelid apraxia (5); Oromotor apraxia (29); Gait apraxia (4); Speech apraxia (33); Limb apraxia (2); Hand apraxia (6)

Genes with this phenotype in their diseases (62):
- SQSTM1 (sequestosome 1): Frontotemporal dementia with motor neuron disease (ORPHA:275872, frequent)
- TIMM8A (translocase of inner mitochondrial membrane 8A): Mohr-Tranebjaerg syndrome (ORPHA:52368, occasional)
- PSEN1 (presenilin 1): Alzheimer disease 3 (OMIM:607822); Early-onset autosomal dominant Alzheimer disease (ORPHA:1020, occasional); Progressive non-fluent aphasia (ORPHA:100070, frequent)
- C9orf72 (C9orf72-SMCR8 complex subunit): frontotemporal dementia and/or amyotrophic lateral sclerosis 1 (OMIM:105550)
- TMEM106B (transmembrane protein 106B): Progressive non-fluent aphasia (ORPHA:100070, frequent)
- PDX1 (pancreatic and duodenal homeobox 1): Isolated permanent neonatal diabetes mellitus (ORPHA:99885, occasional)
- HECTD4 (HECT domain E3 ubiquitin protein ligase 4): neurodevelopmental disorder with seizures, spasticity, and complete or partial agenesis of the corpus callosum (OMIM:620250, 1/7)
- FOXG1 (forkhead box G1): FOXG1 disorder (OMIM:613454)
- SNX14 (sorting nexin 14): Intellectual disability-coarse face-macrocephaly-cerebellar hypotrophy syndrome (ORPHA:397709, occasional); autosomal recessive spinocerebellar ataxia 20 (OMIM:616354)
- TBP (TATA-box binding protein): spinocerebellar ataxia type 17 (OMIM:607136)
- MAPT (microtubule associated protein tau): Progressive supranuclear palsy-corticobasal syndrome (ORPHA:240103, very frequent); Progressive non-fluent aphasia (ORPHA:100070, frequent)
- HIVEP2 (HIVEP zinc finger 2): intellectual developmental disorder, autosomal dominant 43 (OMIM:616977, 1/5)
- TTC19 (tetratricopeptide repeat domain 19): mitochondrial complex III deficiency nuclear type 2 (OMIM:615157)
- KCNJ11 (potassium inwardly rectifying channel subfamily J member 11): Isolated permanent neonatal diabetes mellitus (ORPHA:99885, occasional)
- ARPC4 (actin related protein 2/3 complex subunit 4): developmental delay, language impairment, and ocular abnormalities (OMIM:620141, 1/7)
- NKX2-1 (NK2 homeobox 1): Brain-lung-thyroid syndrome (ORPHA:209905, occasional)
- ABCC8 (ATP binding cassette subfamily C member 8): Isolated permanent neonatal diabetes mellitus (ORPHA:99885, occasional)
- SPG21 (SPG21 abhydrolase domain containing, maspardin): mast syndrome (OMIM:248900, occasional); Autosomal recessive spastic paraplegia type 21 (ORPHA:101001, frequent)
- INS (insulin): Isolated permanent neonatal diabetes mellitus (ORPHA:99885, occasional)
- APOE (apolipoprotein E): Alzheimer disease 3 (OMIM:607822); Alzheimer disease 4 (OMIM:606889, 2/5)
- GPAA1 (glycosylphosphatidylinositol anchor attachment 1): glycosylphosphatidylinositol biosynthesis defect 15 (OMIM:617810, 2/10)
- CHMP2B (charged multivesicular body protein 2B): Progressive non-fluent aphasia (ORPHA:100070, frequent)
- USP7 (ubiquitin specific peptidase 7): Hao-Fountain syndrome due to USP7 mutation (OMIM:616863, 3/7)
- SORL1 (sortilin related receptor 1): Early-onset autosomal dominant Alzheimer disease (ORPHA:1020, occasional)
- VCP (valosin containing protein): Frontotemporal dementia with motor neuron disease (ORPHA:275872, frequent); Progressive non-fluent aphasia (ORPHA:100070, frequent)
- ZC4H2 (zinc finger C4H2-type containing): Wieacker-Wolff syndrome (OMIM:314580)
- UBE3A (ubiquitin protein ligase E3A): 15q11q13 microduplication syndrome (ORPHA:238446, frequent)
- ATP1A2 (ATPase Na+/K+ transporting subunit alpha 2): migraine, familial hemiplegic, 2 (OMIM:602481)
- PSEN2 (presenilin 2): Early-onset autosomal dominant Alzheimer disease (ORPHA:1020, occasional); Alzheimer disease 4 (OMIM:606889, 2/5)
- CDKL5 (cyclin dependent kinase like 5): Atypical Rett syndrome (ORPHA:3095, frequent)
- XRCC4 (X-ray repair cross complementing 4): short stature, microcephaly, and endocrine dysfunction (OMIM:616541)
- GABBR2 (gamma-aminobutyric acid type B receptor subunit 2): Atypical Rett syndrome (ORPHA:3095, frequent)
- HMBS (hydroxymethylbilane synthase): LEUKOENCEPHALOPATHY, PORPHYRIA-RELATED (OMIM:620711, 2/2)
- AARS2 (alanyl-tRNA synthetase 2, mitochondrial): leukoencephalopathy, progressive, with ovarian failure (OMIM:615889, 1/6)
- CST3 (cystatin C): autosomal dominant adult-onset leukodystrophy without amyloid angiopathy (OMIM:621214, 1/1)
- NPTX1 (neuronal pentraxin 1): spinocerebellar ataxia 50 (OMIM:620158, 2/16)
- PRNP (prion protein (Kanno blood group)): Gerstmann-Straussler-Scheinker syndrome (OMIM:137440)
- TARDBP (TAR DNA binding protein): Frontotemporal dementia with motor neuron disease (ORPHA:275872, frequent)
- SLC2A1 (solute carrier family 2 member 1): Classic glucose transporter type 1 deficiency syndrome (ORPHA:71277, occasional)
- ABCD1 (ATP binding cassette subfamily D member 1): X-linked cerebral adrenoleukodystrophy (ORPHA:139396, occasional)
- TOMM40 (translocase of outer mitochondrial membrane 40): Early-onset autosomal dominant Alzheimer disease (ORPHA:1020, occasional)
- TREM2 (triggering receptor expressed on myeloid cells 2): polycystic lipomembranous osteodysplasia with sclerosing leukoencephalopathy 2 (OMIM:618193); Early-onset autosomal dominant Alzheimer disease (ORPHA:1020, occasional); polycystic lipomembranous osteodysplasia with sclerosing leukoencephalopathy 1 (OMIM:221770); 1 more
- FUS (FUS DNA/RNA binding protein): Frontotemporal dementia with motor neuron disease (ORPHA:275872, frequent)
- TYROBP (transmembrane immune signaling adaptor TYROBP): polycystic lipomembranous osteodysplasia with sclerosing leukoencephalopathy 1 (OMIM:221770)
- CHCHD10 (coiled-coil-helix-coiled-coil-helix domain containing 10): Frontotemporal dementia with motor neuron disease (ORPHA:275872, frequent)
- SMPD1 (sphingomyelin phosphodiesterase 1): Chronic visceral acid sphingomyelinase deficiency (ORPHA:77293, very rare)
- TBK1 (TANK binding kinase 1): Frontotemporal dementia with motor neuron disease (ORPHA:275872, frequent)
- CSF1R (colony stimulating factor 1 receptor): leukoencephalopathy, diffuse hereditary, with spheroids 1 (OMIM:221820)
- APP (amyloid beta precursor protein): Early-onset autosomal dominant Alzheimer disease (ORPHA:1020, occasional)
- KDM6B (lysine demethylase 6B): neurodevelopmental disorder with coarse facies and mild distal skeletal abnormalities (OMIM:618505, 1/1)
- GCK (glucokinase): Isolated permanent neonatal diabetes mellitus (ORPHA:99885, occasional)
- STAT3 (signal transducer and activator of transcription 3): Isolated permanent neonatal diabetes mellitus (ORPHA:99885, occasional)
- MECP2 (methyl-CpG binding protein 2): Atypical Rett syndrome (ORPHA:3095, frequent); X-linked intellectual disability-psychosis-macroorchidism syndrome (OMIM:300055, 1/1)
- TAF4 (TATA-box binding protein associated factor 4): intellectual developmental disorder, autosomal dominant 73 (OMIM:620450, 1/1)
- SMC1A (structural maintenance of chromosomes 1A): Atypical Rett syndrome (ORPHA:3095, frequent)
- ATP6AP2 (ATPase H+ transporting accessory protein 2): X-linked intellectual disability, Hedera type (ORPHA:93952, occasional); intellectual developmental disorder, X-linked, syndromic, Hedera type (OMIM:300423, 2/2)
- EPM2A (EPM2A glucan phosphatase, laforin): myoclonic epilepsy of Lafora 1 (OMIM:254780)
- GRN (granulin precursor): GRN-related frontotemporal lobar degeneration with Tdp43 inclusions (OMIM:607485); Progressive non-fluent aphasia (ORPHA:100070, frequent)
- TREX1 (three prime repair exonuclease 1): retinal vasculopathy with cerebral leukoencephalopathy and systemic manifestations (OMIM:192315)
- NTNG1 (netrin G1): Atypical Rett syndrome (ORPHA:3095, frequent)
- LSM7 (LSM7 homolog, U6 small nuclear RNA and mRNA degradation associated): leukodystrophy and cerebellar atrophy (OMIM:621191, 1/1)
- TNR (tenascin R): neurodevelopmental disorder, nonprogressive, with spasticity and transient opisthotonus (OMIM:619653, 7/13)

Genes in whose patients this phenotype was looked for and not seen (1):
- SLC9A6 (solute carrier family 9 member A6): X-linked female-restricted neurodegenerative disorder with Parkinsonism and cognitive impairment (OMIM:301142, 0/1)

Further genes annotated to more specific terms (171):
ADGRG1 AFG3L2 AHI1 APTX ARL13B ARL3 ARMC9 ATP13A2 ATP1A3 ATXN2 B9D1 B9D2 BCR BLTP1 BRAF CACNA1A CACNA1G CBY1 CC2D2A CCT3 CDON CEP104 CEP120 CEP290 CEP41
CHD1 CHD3 CHN1 CLTC COG8 CPLANE1 CRIPTO CRKL CSPP1 CWF19L1 DDOST DISP1 DLAT DLL1 DMPK EBF3 EEFSEC EXOSC3 FA2H FDXR FGF8 FGFR1 FOXH1 FOXP1 FOXP2
GALK1 GALT GAS1 GBA1 GLI2 GRID2 GRIN2A H4C11 HTRA1 HYLS1 IFT172 IFT74 INPP5E ITPR1 KATNIP KCNH1 KDM1A KIAA0586 KIAA0753 KICS2 KRAS LAMA1 MAFB MAP2K1 MAP2K2
MAPK1 MAST1 MAU2 MED13 MKS1 MRE11 MT-TL2 MYO9A MYT1L NGLY1 NODAL NONO NOS3 NOTCH3 NPHP1 NUP54 OFD1 PACS1 PANK2 PDE6D PEX10 PEX2 PEX6 PGAP2 PGAP3
PI4KA PIBF1 PIGL PIGO PIGV PIGW PIGY PIK3R5 PLA2G6 PLCH1 PLP1 PMPCA PNKP PNPT1 POU4F1 PRKAR1B PTCH1 PTEN PURA RAI1 RHOBTB2 RNF135 RNU6ATAC RORA RPGRIP1L
RPS6KC1 SALL4 SCN2A SETX SH2B1 SHH SIX3 SLC1A3 SLC25A15 SLC30A9 SLC6A8 SOX3 SPART SPR SRCAP SRPX2 STAG2 STIL STUB1 SUFU SYNJ1 TCTN1 TCTN2 TCTN3 TGIF1
TMEM107 TMEM138 TMEM216 TMEM218 TMEM231 TMEM237 TMEM67 TOE1 TOGARAM1 TPP1 TRAPPC11 TUBA1A TUBB2B TUBB3 TUBB4A UFC1 UNC13A VPS11 XRCC1 YME1L1 ZIC2
